head movement decreased
Caenorhabditis elegans, WormBase phenotype annotations

Animals exhibit a decrease in the movement of the most anterior portion of the body to a new location compared to control.

Identifier: WBPhenotype:0002304
Parent terms: is a head behavior variant; is a head movement variant

Genes whose perturbation gives this phenotype (2):
- apm-1 (MHD domain-containing protein): (RNAi) WBPaper00004278
- mec-4 (Degenerin mec-4): (allele) WBPaper00067073
